GOMF_CARBON_NITROGEN_LIGASE_ACTIVITY_WITH_GLUTAMINE_AS_AMIDO_N_DONOR
Homo sapiens, MSigDB 2026.2.Hs, GO molecular function

carbon-nitrogen ligase activity, with glutamine as amido-N-donor

Exact source: GO:0016884

Members (8):
- GMPS (guanosine monophosphate synthase)
- CAD (carbamoyl-phosphate synthetase 2, aspartate transcarbamylase, and dihydroorotase)
- QRSL1 (glutaminyl-tRNA amidotransferase subunit QRSL1)
- CPS1 (carbamoyl-phosphate synthase 1)
- GATB (glutamyl-tRNA amidotransferase subunit B)
- ASNS (asparagine synthetase (glutamine-hydrolyzing))
- PFAS (phosphoribosylformylglycinamidine synthase)
- NADSYN1 (NAD synthetase 1)
